telomeric repeat-containing RNA binding
Bos taurus, Gene Ontology annotations

Binding to long non-coding RNA molecules transcribed from subtelomeric regions in most eukaryotes. Telomeric repeat-containing RNA (TERRA) molecules consist of subtelomeric-derived sequences and G-rich telomeric repeats.

Identifier: GO:0061752
Synonyms: TERRA binding
Parent terms: is a RNA binding
Aspect: molecular function
Evidence codes: IEA electronic annotation

Genes annotated directly (2):
- HNRNPA1 (heterogeneous nuclear ribonucleoprotein A1): enables, IEA
- KDM1A (lysine demethylase 1A): enables, IEA
